PMC6815045 F3
Homo sapiens, Enrichr library PFOCR Pathways 2023

Study: PMC6815045
Set type: genes read from a pathway figure of a published paper
Resource: https://pfocr.wikipathways.org/

Genes (13):
BAD, BCR, CA3, CASP9, GAB2, MDM2, MTOR, MYC, PTEN, RBL2, RHEB, SYK, TSC2
